# cephalic furrow formation

Organism: Drosophila melanogaster
Source: Gene Ontology annotations
Aspect: biological process
Evidence codes: IMP mutant phenotype

Formation of a partial necklace of inturning tissue on the lateral sides of the embryo, along the dorsal-ventral axis. This furrow demarcates head from thorax in the developing protostome.

Genes annotated directly (2):
- btd (buttonhead): involved in, IMP PMID:9367430
- eve (even skipped): involved in, IMP PMID:9367430

Identifier: GO:0007376
Parent terms: is a anatomical structure formation involved in morphogenesis; part of gastrulation involving germ band extension
